# frontonasal dysplasia 1

Organism: Saccharomyces cerevisiae S288C
Source: Alliance of Genome Resources disease annotations
Evidence codes: IEA electronic annotation

A frontonasal dysplasia that is characterized by hypertelorism, wide nasal bridge, broad columella, widened philtrum, widely separated narrow nares, poor development of nasal tip, midline notch of the upper alveolus, columella base swellings and a low hairline, and has material basis in homozygous mutation in the aristaless-like homeobox-3 gene (ALX3) on chromosome 1p13.

Associated genes (1):
- YHP1 (Yhp1p): implicated via orthology, IEA based on ALX3 (Hsa)

Identifier: DOID:0081045
Synonyms: FND1
Parent terms: is a autosomal recessive disease; is a frontonasal dysplasia; is a dysostosis; is a Hypertelorism
